Transcription factor: Ski (ski proto-oncogene)
Species: Mus musculus
Database: TFLink, small-scale evidence

Targets (3):
- Srebf1 (sterol regulatory element binding transcription factor 1): inferred by curator [TRRUST]; PMID 29087512, 20029376
- Cck (cholecystokinin): inferred by curator [TRRUST]; PMID 29087512, 1683561
- Myog (myogenin): inferred by curator [TRRUST]; PMID 19008232, 29087512
